Organism: Xenopus laevis
Source: Gene Ontology annotations
Aspect: biological process
Evidence codes: IEA electronic annotation

Genes annotated directly (2):
- cidea.S (cell death inducing DFFA like effector a S homeolog): acts upstream of or within, IEA
- ldah.L: acts upstream of or within, IEA

GO term: lipid droplet fusion
The process by which a single lipid droplet is created from the fusion of two or more lipid droplets.
Identifier: GO:0160077
Parent terms: is a lipid droplet organization; is a organelle fusion
